Set: hsa-miR-376b
Species: Homo sapiens
Database: Harmonizome dataset TargetScan Predicted Conserved microRNA Targets
Link: http://www.targetscan.org/cgi-bin/targetscan/vert_70/targetscan.cgi?mirg=hsa-miR-376b
Set type: microRNA
Association: target gene-microRNA associations predicted using conserved miRNA seed sequences
Measurement: association by computational motif search

Genes (214):
PLEKHA5, BRWD1, LIN9, ALDH1L2, SUGT1, GRAMD2B, MT1X, DSCAML1, KHDRBS3, TMTC4, CRISPLD2, ZSWIM5, KLF15, ENOX2, EIF4B, OTUD3, SIDT2, PALS1, NFKBIZ, GRIK3, PEX12, HAS2, SCN9A, PDIA6, EBF2,
GAL3ST4, BMPR2, PTMA, GPR65, GRIK2, PGAM5, OR6A2, CCSER1, PPP1R10, TIAM1, EZR, RAPGEFL1, EML1, LEKR1, SCOC, PDE8A, ZNF80, SLC25A14, RHBDL2, BHLHE40, MGA, POLQ, ACSL1, BEND4, BNC1,
ATP6V1G1, DLAT, CABIN1, VPS54, XPR1, MASP1, DDHD1, SALL1, FERMT2, CHD9, MACROD2, PTHLH, NRP1, PRKD1, MYH9, GPR180, HNRNPA0, COPS7A, MAN1C1, SLC6A1, EVA1C, CELF4, BPTF, IGSF3, LAMC1,
CNBP, CEBPB, RBMS1, FBXO11, CD44, NDC1, CRISPLD1, ANK2, UST, KCTD20, PRKCI, LAMP2, NLGN4X, GRIN3A, CBX1, CUX2, FAM131B, RYBP, DLX5, JCAD, GPC6, ARNT2, KIAA0825, SGMS1, SYT4,
SPAG9, GAB1, GLIPR1, GIT1, FOXJ3, ZMYND11, CDR2, SGCD, NDST1, CDH6, VGLL4, KIAA1549, CTBP2, SLC4A10, MIGA1, SLC16A6, VASP, SLC36A3, PARD6B, RBM41, VPS37B, HEPHL1, GRIK5, NIPBL, IPMK,
FOXG1, STRN3, WWTR1, KPNA4, IGF1R, KLF12, ENAH, AKAP19, UBE2D2, BACH2, DACH1, DCAF5, PITPNM2, CASP3, HOXC8, AP1S3, MEGF11, ITGB8, TBL1XR1, NABP1, TET1, EN2, CELF2, SLC7A11, RAD1,
SREK1IP1, SATB1, WIPI2, IL15, HYCC2, KMT2A, PPP1R3F, CCNJ, SLC4A4, AASS, CDK19, ZC3H4, UBE2W, MEF2A, KATNBL1, HES5, PIK3R1, PDS5A, FGFR1, LARP4, PCNX1, ZBTB7A, ENPEP, DCP1A, SRSF1,
TGFBR1, FLG2, SIN3A, ERMN, CDK5R1, HDAC9, ZFHX3, FGF5, NFATC3, EDARADD, BCL11A, CNNM1, BCL2L11, FGF9, ZDHHC7, RAB11FIP1, PLAG1, PRKCE, SRGAP3, ADAT2, ARHGAP5, MR1, TEAD1, BRWD3, SNX27,
IPPK, PCDH17, SOCS4, SLC15A2, GRM5, ATP13A3, NAA50, TMOD2, HUNK, AAK1, PAX6, SP1, ZNF81, PI15
